PMC6827304 F5
Homo sapiens, Enrichr library PFOCR Pathways 2023

Study: PMC6827304
Set type: genes read from a pathway figure of a published paper
Resource: https://pfocr.wikipathways.org/

Genes (10):
DSC1 RAC1 GRK2 IQGAP1 DSG1A CRKL JUP DSG1 DSG1B DSP
